Organism: Candida albicans SC5314
Source: Gene Ontology annotations
Aspect: biological process
Evidence codes: IBA biological aspect of ancestor; IEA electronic annotation; IMP mutant phenotype

Genes annotated directly (4):
- FLC2 (flavin adenine dinucleotide transporter): acts upstream of or within, IEA
- CNB1 (calcineurin regulatory subunit B): involved in, IBA
- ERG251 (Erg251p): acts upstream of or within, IMP PMID:39078851
- CMP1 (calcineurin catalytic subunit A): acts upstream of or within, IEA | involved in, IBA

GO term: calcineurin-mediated signaling
Any intracellular signal transduction in which the signal is passed on within the cell by activation of a transcription factor as a consequence of dephosphorylation by Ca(2+)-activated calcineurin. The process begins with calcium-dependent activation of the phosphatase calcineurin. Calcineurin is a calcium- and calmodulin-dependent serine/threonine protein phosphatase with a conserved function in eukaryotic species from yeast to humans. In yeast and fungi, calcineurin regulates stress signaling and cell cycle, and sporulation and virulence in pathogenic fungi. In metazoans, calcineurin is involved in cell commitment, organogenesis and organ development and immune function of T-lymphocytes. By a conserved mechanism, calcineurin phosphatase activates fungal Crz1 and mammalian NFATc by dephosphorylation and translocation of these transcription factors to the nucleus to regulate gene expression.
Identifier: GO:0097720
Synonyms: calcineurin-mediated signalling
Parent terms: is a calcium-mediated signaling
